Organism: Homo sapiens
Source: Enrichr library Rare Diseases AutoRIF Gene Lists
Set type: genes associated with a disease
Resource: https://amp.pharm.mssm.edu/geneshot/

Genes (139):
- ABO (ABO, alpha 1-3-N-acetylgalactosaminyltransferase and alpha 1-3-galactosyltransferase)
- ADAMTS13 (ADAM metallopeptidase with thrombospondin type 1 motif 13)
- ADM (adrenomedullin)
- AGA (aspartylglucosaminidase)
- AIDA (axin interactor, dorsalization associated)
- AIP (AHR interacting HSP90 co-chaperone)
- ALK (ALK receptor tyrosine kinase)
- APC (APC regulator of Wnt signaling pathway)
- APOB (apolipoprotein B)
- ARC (activity regulated cytoskeleton associated protein)
- ATM (ATM serine/threonine kinase)
- BAD (BCL2 associated agonist of cell death)
- BAX (BCL2 associated X, apoptosis regulator)
- BCL2 (BCL2 apoptosis regulator)
- BCL6 (BCL6 transcription repressor)
- BCR (BCR activator of RhoGEF and GTPase)
- BRAF (B-Raf proto-oncogene, serine/threonine kinase)
- BUB1 (BUB1 mitotic checkpoint serine/threonine kinase)
- C2 (complement C2)
- C3 (complement C3)
- C4B (complement C4B (Chido/Rodgers blood group))
- CAD (carbamoyl-phosphate synthetase 2, aspartate transcarbamylase, and dihydroorotase)
- CASP3 (caspase 3)
- CASP8 (caspase 8)
- CCL4 (C-C motif chemokine ligand 4)
- CCR7 (C-C motif chemokine receptor 7)
- CD14 (CD14 molecule)
- CD19 (CD19 molecule)
- CD1A (CD1a molecule)
- CD2 (CD2 molecule)
- CD22 (CD22 molecule)
- CD27 (CD27 molecule)
- CD274 (CD274 molecule)
- CD34 (CD34 molecule)
- CD38 (CD38 molecule)
- CD4 (CD4 molecule)
- CD40 (CD40 molecule)
- CD5 (CD5 molecule)
- CD55 (CD55 molecule (Cromer blood group))
- CD68 (CD68 molecule)
- CD7 (CD7 molecule)
- CD79A (CD79a molecule)
- CD86 (CD86 molecule)
- CD99 (CD99 molecule (Xg blood group))
- CDA (cytidine deaminase)
- CFLAR (CASP8 and FADD like apoptosis regulator)
- CLU (clusterin)
- CNTF (ciliary neurotrophic factor)
- CR1 (complement C3b/C4b receptor 1 (Knops blood group))
- CRP (C-reactive protein)
- CXCL10 (C-X-C motif chemokine ligand 10)
- CXCL13 (C-X-C motif chemokine ligand 13)
- DNMT3A (DNA methyltransferase 3 alpha)
- DSG1 (desmoglein 1)
- DSG3 (desmoglein 3)
- DSP (desmoplakin)
- DST (dystonin)
- EBP (EBP cholestenol delta-isomerase)
- EGFR (epidermal growth factor receptor)
- FADD (Fas associated via death domain)
- FAS (Fas cell surface death receptor)
- FGF2 (fibroblast growth factor 2)
- GAN (gigaxonin)
- GHR (growth hormone receptor)
- GK (glycerol kinase)
- HAMP (hepcidin antimicrobial peptide)
- HIF1A (hypoxia inducible factor 1 subunit alpha)
- HP (haptoglobin)
- ICAM1 (intercellular adhesion molecule 1)
- IDE (insulin degrading enzyme)
- IL10 (interleukin 10)
- IL13 (interleukin 13)
- IL6 (interleukin 6)
- IL6R (interleukin 6 receptor)
- IL6ST (interleukin 6 cytokine family signal transducer)
- INA (internexin neuronal intermediate filament protein alpha)
- IRF3 (interferon regulatory factor 3)
- IRF4 (interferon regulatory factor 4)
- IRF7 (interferon regulatory factor 7)
- ITCH (itchy E3 ubiquitin protein ligase)
- JAK1 (Janus kinase 1)
- JAK2 (Janus kinase 2)
- KCP (kielin cysteine rich BMP regulator)
- KIT (KIT proto-oncogene, receptor tyrosine kinase)
- KL (klotho)
- KY (kyphoscoliosis peptidase)
- LIF (LIF interleukin 6 family cytokine)
- LTA (lymphotoxin alpha)
- MAL (mal, T cell differentiation protein (MAL blood group))
- MARCO (macrophage receptor with collagenous structure)
- MDM2 (MDM2 proto-oncogene)
- MED6 (mediator complex subunit 6)
- MIP (major intrinsic protein of lens fiber)
- MKI67 (marker of proliferation Ki-67)
- MTOR (mechanistic target of rapamycin kinase)
- MUM1
- MYC (MYC proto-oncogene, bHLH transcription factor)
- NODAL (nodal growth differentiation factor)
- PAH (phenylalanine hydroxylase)
- PAX5 (paired box 5)
- PCNA (proliferating cell nuclear antigen)
- PDCD1 (programmed cell death 1)
- PML (PML nuclear body scaffold)
- PNP (purine nucleoside phosphorylase)
- POLE (DNA polymerase epsilon, catalytic subunit)
- POLI (DNA polymerase iota)
- POMC (proopiomelanocortin)
- POR (cytochrome p450 oxidoreductase)
- PPL (periplakin)
- PRDM1 (PR/SET domain 1)
- PTEN (phosphatase and tensin homolog)
- PTGS2 (prostaglandin-endoperoxide synthase 2)
- REN (renin)
- RIOX2 (ribosomal oxygenase 2)
- SDC1 (syndecan 1)
- SKP2 (S-phase kinase associated protein 2)
- SMAD3 (SMAD family member 3)
- SMAD4 (SMAD family member 4)
- SPR (sepiapterin reductase)
- SRC (SRC proto-oncogene, non-receptor tyrosine kinase)
- SRI (sorcin)
- SRL (sarcalumenin)
- STAT1 (signal transducer and activator of transcription 1)
- STAT3 (signal transducer and activator of transcription 3)
- STAT6 (signal transducer and activator of transcription 6)
- STRADA (STE20 related adaptor alpha)
- TAT (tyrosine aminotransferase)
- TGFB1 (transforming growth factor beta 1)
- TLR4 (toll like receptor 4)
- TLR7 (toll like receptor 7)
- TLR9 (toll like receptor 9)
- TNF (tumor necrosis factor)
- TRIM28 (tripartite motif containing 28)
- TRPM2 (transient receptor potential cation channel subfamily M member 2)
- USP7 (ubiquitin specific peptidase 7)
- VEGFA (vascular endothelial growth factor A)
- VKORC1 (vitamin K epoxide reductase complex subunit 1)
- XBP1 (X-box binding protein 1)
- XRCC6 (X-ray repair cross complementing 6)

Gene set: Castleman's disease
